microRNA set: GO0032320 positive regulation of ras gtpase activity
Species: Homo sapiens
Database: miEAA, miRWalk GO mature

microRNAs (35):
- hsa-miR-497-5p
- hsa-let-7e-5p
- hsa-miR-145-5p
- hsa-miR-26a-5p
- hsa-miR-34a-5p
- hsa-miR-30c-5p
- hsa-miR-421
- hsa-miR-193b-3p
- hsa-miR-338-3p
- hsa-miR-17-5p
- hsa-miR-31-5p
- hsa-miR-148b-3p
- hsa-miR-20a-3p
- hsa-miR-99a-5p
- hsa-miR-9-5p
- hsa-miR-92a-3p
- hsa-miR-18a-3p
- hsa-miR-101-3p
- hsa-miR-128-3p
- hsa-miR-26b-5p
- hsa-miR-125b-5p
- hsa-miR-93-3p
- hsa-miR-98-5p
- hsa-miR-424-5p
- hsa-miR-132-3p
- hsa-miR-214-3p
- hsa-miR-615-3p
- hsa-miR-370-3p
- hsa-miR-92b-3p
- hsa-let-7b-5p
- hsa-miR-335-5p
- hsa-miR-10b-5p
- hsa-miR-15a-3p
- hsa-miR-21-5p
- hsa-miR-181a-5p
